Gene set: LHX2
Species: Homo sapiens
Database: Harmonizome dataset Pathway Commons Protein-Protein Interactions
Description: LIM homeobox 2. This gene encodes a protein belonging to a large protein family, members of which carry the LIM domain, a unique cysteine-rich zinc-binding domain. The encoded protein may function as a transcriptional regulator. The protein can recapitulate or rescue phenotypes in Drosophila caused by a related protein, suggesting conservation of function during evolution. [provided by RefSeq, Jul 2008] (NCBI Entrez Gene Database, 9355)
Link: http://www.ncbi.nlm.nih.gov/gene/9355
Set type: interacting protein
Association: protein-protein associations from low-throughput or high-throughput protein-protein interaction data
Measurement: association by data aggregation

Genes (5):
- CITED2 (Cbp/p300 interacting transactivator with ED-rich tail 2)
- LDB1 (LIM domain binding 1)
- MSX1 (msh homeobox 1)
- PAX6 (paired box 6)
- RLIM (ring finger protein, LIM domain interacting)
